# circadian sleep/wake cycle process

Organism: Gallus gallus
Source: Gene Ontology annotations
Aspect: biological process
Evidence codes: IEA electronic annotation

A behavioral process involved in the cycle from wakefulness through an orderly succession of sleep states and stages that occurs on an approximately 24 hour rhythm.

Genes annotated directly (1):
- HCRTR2 (hypocretin receptor 2): involved in, IEA

Further genes annotated to more specific terms (1):
PLN

Identifier: GO:0022410
Parent terms: is a circadian behavior; part of circadian sleep/wake cycle
Child terms with annotated genes: circadian sleep/wake cycle, sleep (1)
